Organism: Caenorhabditis elegans
Source: WormBase phenotype annotations

Genes whose perturbation gives this phenotype (66):
- 21ur-12960 (ncRNA): (allele) WBPaper00032450
- ahsa-1 (Activator of Hsp90 ATPase AHSA1-like N-terminal domain-containing protein): (RNAi) WBPaper00046852
- air-1 (Aurora kinase): (RNAi) WBPaper00003325
- air-2 (Aurora/IPL1-related protein kinase 2): (RNAi) WBPaper00024607; (RNAi) WBPaper00024608; (RNAi) WBPaper00037073
- aph-1 (Gamma-secretase subunit aph-1): (allele) WBPaper00005082
- arp-1 (Actin): (RNAi) WBPaper00041129
- arx-2 (Actin-related protein 2): (RNAi) WBPaper00005843
- arx-5 (putative actin-related protein 2/3 complex subunit 3): (RNAi) WBPaper00035433; (RNAi) WBPaper00005843
- atl-1 (Serine/threonine-protein kinase ATR;non-specific serine/threonine protein kinase): (RNAi) WBPaper00026962
- bub-1 (Mitotic checkpoint serine/threonine-protein kinase bub-1): (RNAi) WBPaper00037073
- capg-1 (Condensin complex subunit capg-1): (allele) WBPaper00032450
- car-1 (Protein LSM14 homolog car-1): (RNAi) WBPaper00026922
- cls-2 (Protein CLASP-2;TOG domain-containing protein): (RNAi) WBPaper00037073
- coh-3 (Rad21/Rec8-like protein C-terminal eukaryotic domain-containing protein): (RNAi) WBPaper00034684
- daf-41 (Co-chaperone protein daf-41): (RNAi) WBPaper00046852
- dnc-2 (putative dynactin subunit 2): (RNAi) WBPaper00034709
- dpy-26 (Condensin complex subunit dpy-26): (allele) WBPaper00032450
- dpy-27 (Chromosome condensation protein dpy-27): (allele) WBPaper00032450
- dpy-28 (Condensin complex subunit 1): (allele) WBPaper00032450
- ect-2 (Protein ECT2): (RNAi) WBPaper00044595
- epg-6 (Ectopic P granules protein 6): (allele) WBPaper00042320
- hcp-1 (HoloCentric chromosome binding Protein): (RNAi) WBPaper00037073
- hcp-2 (HoloCentric chromosome binding Protein): (RNAi) WBPaper00037073
- him-1 (Structural maintenance of chromosomes protein 1): (RNAi) WBPaper00034684
- htp-3 (HORMA domain-containing protein): (RNAi) WBPaper00034684
- icp-1 (Inner centromere protein ARK-binding domain-containing protein): (RNAi) WBPaper00024607; (RNAi) WBPaper00024608
- ifo-1 (Intermediate Filament Organize): (allele) WBPaper00040999
- klp-19 (Kinesin-like protein klp-19): (RNAi) WBPaper00037073
- knl-1 (Outer kinetochore KNL1 complex subunit knl-1): (RNAi) WBPaper00037073
- let-92 (Serine/threonine-protein phosphatase 2A catalytic subunit): (RNAi) WBPaper00038325
- M117.3 (14-3-3 domain-containing protein): (RNAi) WBPaper00041129
- mel-28 (Protein mel-28): (RNAi) WBPaper00040620
- met-2 (Histone-lysine N-methyltransferase met-2): (RNAi) WBPaper00040176
- mrg-1 (Mortality factor related protein 1): (RNAi) WBPaper00040569
- ndc-80 (Kinetochore protein ndc-80): (RNAi) WBPaper00037073
- nmy-2 (Myosin-11): (RNAi) WBPaper00024873
- npp-10 (Nuclear pore complex protein Nup98): (RNAi) WBPaper00040620
- npp-2 (Nuclear pore complex protein Nup85): (RNAi) WBPaper00040620
- npp-6 (NUP160 middle TPR domain-containing protein): (RNAi) WBPaper00040620
- par-1 (Serine/threonine-protein kinase par-1): (allele) WBPaper00032251
- par-4 (Serine/threonine-protein kinase par-4): (allele) WBPaper00050960
- par-5 (14-3-3 domain-containing protein;14-3-3-like protein 1): (RNAi) WBPaper00041129
- par-6 (Partitioning defective protein 6): (RNAi) WBPaper00035103
- pbo-1 (EF-hand domain-containing protein): (allele) WBPaper00048801; (RNAi) WBPaper00048801
- pph-5 (Serine/threonine specific protein phosphatases domain-containing protein;Serine/threonine-protein phosphatase 5): (RNAi) WBPaper00040142
- rack-1 (Small ribosomal subunit protein RACK1): (RNAi) WBPaper00034709
- rad-51 (DNA repair protein RAD51 homolog): (RNAi) WBPaper00037717
- rho-1 (Ras-like GTP-binding protein rhoA): (RNAi) WBPaper00044595
- rpa-1 (putative replication factor A 73 kDa subunit): (RNAi) WBPaper00026962
- rpt-4 (putative 26S proteasome regulatory subunit 10B): (RNAi) WBPaper00041144
- scc-2 (Nipped-B-like protein scc-2): (RNAi) WBPaper00040110
- sdc-2 (Sex determination and dosage compensation protein sdc-2): (allele) WBPaper00032450
- sdc-3 (Zinc finger protein sdc-3): (allele) WBPaper00032450
- sec-16A.1 (Protein transport protein sec-16A.1): (RNAi) WBPaper00038310
- sti-1 (Stress-induced-phosphoprotein 1): (RNAi) WBPaper00046852
- sun-1 (Sun domain-containing protein 1): (RNAi) WBPaper00028444
- tfg-1 (Protein tfg-1): (RNAi) WBPaper00038310
- unc-45 (UNC-45/Cro1/She4 central domain-containing protein): (allele) WBPaper00046852
- unc-82 (Protein kinase domain-containing protein): (allele) WBPaper00035423
- unc-94 (Tropomodulin): (RNAi) WBPaper00041277
- vps-4 (vesicle-fusing ATPase): (RNAi) WBPaper00040428
- Y71F9AL.6 (Protein PBN1): (RNAi) WBPaper00005843
- Y71H2AL.2 (CX domain-containing protein): (RNAi) WBPaper00048801
- zen-4 (Kinesin-like protein): (RNAi) WBPaper00024608
- zim-1 (C2H2-type domain-containing protein): (RNAi) WBPaper00040176
- zyg-9 (Zygote defective protein 9): (allele) WBPaper00030890

Phenotype: antibody subcellular localization variant
Any variation in the placement of a protein, as detected by antibody staining, within in a cell or cellular compartment compared to control.
Identifier: WBPhenotype:0001403
Parent terms: is a antibody staining variant
